# GS1-259H13.2

Organism: Homo sapiens
Source: miEAA, NPInter precursor

microRNAs (2):
- hsa-mir-24-1
- hsa-mir-29c
